PMC8518362-AJT-21-3133-s003.xlsx-S7 eQTL chck-up-Table eQTL Of Protein Coding Genes From GTEX Release V7 dbGaP Phs 000424 V7
Homo sapiens, Enrichr library Rummagene signatures

Study: PMC8518362
Set type: gene sets mined from supplementary tables of open-access papers
Resource: https://rummagene.com/

Labelled up (25):
AK4, AK4P3, BAALC, CARD10, CCDC80, CYP46A1, DPYSL4, ETFA, GPATCH1, HHIPL1, ISL2, JAKMIP3, LRP3, MFNG, NRG4, NUDT19, NUF2, PDCD5, RCN2, RGS5, RHPN2, RHPN2P1, SCAPER, TSPAN3, WDR88
